# TIGD6 (tigger transposable element derived 6)

Organism: Homo sapiens
Source: ChEA3 tissue library, muscle
Content: genes co-expressed with the factor in samples of this tissue

Co-expressed genes (300):
NSUN3, SLC39A9, CCDC89, FAS, ACTRT3, ANKRD42, HDX, SLFN12, IFT80, DYRK3, SAR1A, DSE, HTR7P1, C2orf42, SOAT1, TCP11L1, ZMPSTE24, OSTF1, ATP6V1A, ATL3, AC069368.3, SPART, AC098614.2, POP4, DYNC2H1,
SERINC3, SLFN5, VCF1, BBS12, PIGV, AP3B1, RBM45, ANXA1, BBS7, NAP1L5, ARMC9, ATP6V1C1, SLC9D1, ATP11C, TMTC3, RAB22A, RARS1, MINPP1, RAB8A, WDFY1, TMED2, TMOD3, SLC41A2, POP1, ANO10,
EIF5A2, SMIM15, SPTLC1, NECAP2, FBXO8, ARPC5, SMURF2, MYO1E, GTF2E2, TBL2, SEC22C, RAB8B, TBC1D23, GTF2H1, BROX, POLH, HEXB, RECQL, ANXA5, ARFIP1, VPS4B, BCL10, UST, FAM114A1, ADAM10,
TMEM217, EID3, TMEM184C, MTCL3, ZNF221, SLC25A43, DOCK7, STX2, METTL14, DNAI3, GALNT4, APH1B, BTN2A2, SLC30A7, IFT57, CSNK1G3, TLR6, TWF1, ACAP2, TAF1B, NUDT18, LPAR1, ACSL4, JRKL, ASCC3,
VPS41, PIGK, GPX8, RP2, TAOK3, ATG3, ZNF229, CFAP97, TBC1D19, CHIC2, SLC39A6, SOCS4, FAM111A, DTD2, MTDH, EDEM2, DDR2, STT3A, DNAAF8, TBK1, ENTPD7, SNX14, PANK2, LRRC46, IRAK4,
CASP4, PIGCP1, DSEL, SGPP1, CEP162, ADAM9, ZNF263, PRKAA1, GOLGA5, CEP164, BICC1, CLMP, RP11-717K11.2, CALU, DNAJC3, TUT7, SLC9B2, TVP23B, IL10RB, FAF2, EXOC1, DNAJC14, STX12, TMEM181, PARN,
SLC17A5, STAMBPL1, BNIP3L, DHFR2, UTP25, HIF1A, AC009237.8, PAQR5, CARD6, LRRC27, SACM1L, EPS8, WDR35, ARL13B, ACO1, COPB2, CRK, VILL, PIP4K2A, PAFAH1B2, RP11-463D19.2, GOLPH3, ZNF324B, TMX3, DPP4,
RUFY1, GCNT1, PARP4, AHR, SLC25A32, RDH11, GALNT5, CTBS, RAP1GDS1, SNX6, DNAJB14, SYT11, PSMD5, RP11-366M4.11, FGF7, ACTR3, LURAP1L, GNAI3, SGMS2, ASB7, YIPF5, PSD3, MANEA, PGBD1, ARB2A,
FKBP9, HRH1, DNAJC13, EVC2, TXNRD1, B9D2, GPR176, COPB1, TOR1B, RRAS2, TOPORS, TNFSF9, CLTC, FAM169BP, ETAA1, APTX, FKTN, ADSS2, AZI2, ERCC5, RAP2B, DCAF13, KLHL5, TRIM61, FNDC3B,
FUCA2, TRAM1, SMPD2, SLC2A10, NLRP10, FCRLB, EIF2AK4, PUM3, FAP, TMEM165, SH2D4A, SLC39A11, GNG12, LIPA, WASHC4, PSEN1, TMEM234, CHUK, AC090094.1, OAT, RP11-453E17.4, ZNF311, ANKIB1, IQGAP1, STK17A,
UFM1, ARFGAP3, GOLM2, C1GALT1C1, FUT8, TXLNA, SERPINB8, TNPO1, TM7SF3, AC093616.4, ANKRD13C, HPS3, TMEM87B, MAML2, COPG1, STAM2, DPYSL2, SPIDR, MGAT2, IKBIP, UBA6, ARHGEF35, UNC50, TMEM263, TCFL5,
PDCL, DSTNP1, NANP, C9orf43, ACSL3, ZUP1, TP53RK, CMTM1, HPS5, B3GNT9, ZNF112, TK2, RBBP9, DAZAP2, TRIM35, DPYD, REEP3, GPATCH2, UGDH, SLC35B3, CTSL, RAB23, RP11-686D22.3, SLC30A1, CFAP210
